CTD Gene-Chemical Interactions
Organism: Homo sapiens
Source: Harmonizome
Chemical-gene interactions curated from literature

AC3056: RELA
Fucose: FUT8, LCT
  Any deoxygalactose that is deoxygenated at the 6-position. (Chemical Entities of Biological Interest Ontology, CHEBI_33984)
2,4-dihydroxybenzophenone: AR, CCND1, CDKN1A, ESR1, ESR2, SHBG
  A benzophenone that has formula C13H10O3. (Chemical Entities of Biological Interest Ontology, CHEBI_34240)
olvanil: TAC1, TRPV1
cifenline: ATF4, DDIT3, EIF2A, KCNH2, TNFRSF10B, TNFSF10
taleranol: AFP, AR, ESR1, SHBG
tertatolol: HTR1A, HTR1B
Heptanol: CFTR, GJA1
3-hydroxyquinidine: CYP3A4
ramatroban: PTGDR2, TBXA2R
Ro 03-7410: CYP2D6
L 158809: HPSE
brazilein: CCND1, CTNNB1, GSK3B, MMP2, NFKBIA, RELA
  A 1-benzopyran that has formula C16H12O5. (Chemical Entities of Biological Interest Ontology, CHEBI_69196)
Trifluridine: CASP3, CASP8, CASP9, CTSB, NR1I2, PARP1
azacyclonol: ABCB1
Digitonin: SLC22A2
  A spirostanyl glycoside that has formula C56H92O29. (Chemical Entities of Biological Interest Ontology, CHEBI_27729)
etiron: IREB2, TFRC, TNF
Oxymorphone: OPRM1, PDYN
capseal II: PTGS2
Glutarates: SLC22A20P, SLC22A6, SLC22A7, SLC22A8, SLC22A9
KC 400: KRAS
fondaparinux: F10
  A synthetic pentasaccharide which, apart from the O-methyl group at the reducing end of the molecule, consists of monomeric sugar units which are identical to a sequence of five monomeric sugar units that can be isolated after either chemical or enzymatic cleavage of the polymeric glycosaminoglycans heparin and heparan sulfate. (Chemical Entities of Biological Interest Ontology, CHEBI_61033)
Lisuride: ADRA1A, HTR7, PRL, SLC22A2
chlormethoxynil: AR, NR1I2
iproplatin: GSTA1, GSTA3
dibenzylfluorescein: CYP2C19, CYP2C9
Antivenins: NPY
sulfoquinovosyl diglyceride: POLB
4-nitrobenzaldehyde: AKR1A1, AKR1B1, AKR1B15, DHRS7, NFE2L2
  A C-nitro compound that is benzaldehyde substituted at the para-position with a nitro group. (Chemical Entities of Biological Interest Ontology, CHEBI_66926)
metoprine: HNMT
